# NUDT17

Organism: Homo sapiens
Source: miEAA, NPInter precursor

microRNAs (3):
- hsa-mir-148a
- hsa-mir-150
- hsa-mir-148b
